Organism: Mus musculus
Source: Gene Ontology annotations
Aspect: cellular component
Evidence codes: IBA biological aspect of ancestor; IDA direct assay; IEA electronic annotation; ISO sequence orthology; ISS sequence or structural similarity

Genes annotated directly (13):
- Ank3 (ankyrin 3, epithelial): located in, IDA (part of sciatic nerve) PMID:20188654
- Cldn5 (claudin 5): located in, ISO; IEA
- Cntnap1 (contactin associated protein-like 1): located in, IDA PMID:12975355; IDA (part of sciatic nerve) PMID:15102918; IDA PMID:16551741; IDA (part of sciatic nerve) PMID:20188654; 3 more
- Epb41l3 (erythrocyte membrane protein band 4.1 like 3): located in, IDA PMID:12975355; IDA PMID:16551741; IDA PMID:21966409; ISO
- Ermn (ermin, ERM-like protein): is active in, IBA | located in, IDA (part of oligodendrocyte; part of medulla oblongata) PMID:16421295; IDA (part of oligodendrocyte; part of spinal cord) PMID:16421295; IDA (part of oligodendrocyte; part of cerebellum) PMID:16421295; IEA; 1 more
- Kcna1 (potassium voltage-gated channel, shaker-related subfamily, member 1): is active in, IBA | located in, IDA PMID:8046438; ISS; ISO; IEA
- Mag (myelin-associated glycoprotein): located in, IDA PMID:12975355; IDA PMID:27583434
- Ncmap (noncompact myelin associated protein): is active in, IBA | located in, IEA; ISS; ISO
- Nfasc (neurofascin): located in, IDA PMID:12975355; IDA PMID:16723544
- Scn2a (sodium channel, voltage-gated, type II, alpha): located in, IDA PMID:16723544
- Sirt2 (sirtuin 2): located in, ISS; ISO
- Sptan1 (spectrin alpha, non-erythrocytic 1): located in, IDA PMID:16551741
- Sptbn4 (spectrin beta, non-erythrocytic 4): located in, IDA (part of sciatic nerve) PMID:20188654

Genes annotated directly: located in, ISO (4):
- Kif13b (kinesin family member 13B)
- Gjc2 (gap junction protein, gamma 2)
- Cntnap2 (contactin associated protein-like 2)
- Dlg1 (discs large MAGUK scaffold protein 1)

GO term: paranode region of axon
An axon part that is located adjacent to the nodes of Ranvier and surrounded by lateral loop portions of myelin sheath.
Identifier: GO:0033270
Synonyms: paranode
Parent terms: is a cellular anatomical structure; part of main axon
